# benign recurrent intrahepatic cholestasis 1

Organism: Mus musculus
Source: Alliance of Genome Resources disease annotations
Evidence codes: IEA electronic annotation

A benign recurrent intrahepatic cholestasis characterized by typically autosomal recessive inheritance that has material basis in mutation in the ATP8B1 gene on chromosome 18q.

Associated genes (1):
- Atp8b1 (ATPase, class I, type 8B, member 1): implicated via orthology, IEA based on ATP8B1 (Hsa)

Identifier: DOID:0070231
Synonyms: BENIGN RECURRENT INTRAHEPATIC CHOLESTASIS TYPE 1; BRIC1; BRIC type 1; Summerskill syndrome
Parent terms: is a autosomal recessive disease; is a benign recurrent intrahepatic cholestasis
